JAKMIP2
Homo sapiens, miEAA, miRTarBase mature

microRNAs (26):
hsa-miR-103a-3p, hsa-miR-1229-3p, hsa-miR-129-5p, hsa-miR-143-3p, hsa-miR-147a, hsa-miR-223-5p, hsa-miR-302b-5p, hsa-miR-302d-5p, hsa-miR-335-5p, hsa-miR-4307, hsa-miR-4455, hsa-miR-4708-5p, hsa-miR-4770, hsa-miR-4778-5p, hsa-miR-5010-3p, hsa-miR-574-5p, hsa-miR-6088, hsa-miR-630, hsa-miR-6511a-3p, hsa-miR-6511b-3p, hsa-miR-6784-3p, hsa-miR-6818-5p, hsa-miR-6862-3p, hsa-miR-6867-5p, hsa-miR-8055,
hsa-miR-8068
